# multicellular organismal response to stress

Organism: Gallus gallus
Source: Gene Ontology annotations
Aspect: biological process
Evidence codes: IEA electronic annotation

Any process that results in a change in state or activity of a multicellular organism (in terms of movement, secretion, enzyme production, gene expression, etc.) as a result of a stimulus indicating the organism is under stress. The stress is usually, but not necessarily, exogenous (e.g. temperature, humidity, ionizing radiation).

Genes annotated directly (2):
- LRP11 (LDL receptor related protein 11): involved in, IEA
- NOS1 (nitric oxide synthase 1): involved in, IEA

Further genes annotated to more specific terms (8):
- DEAF1 (DEAF1 transcription factor)
- LOC121110414 (corticoliberin-like)
- LOC395944 (voltage-gated sodium channel SNS)
- LPAR5 (lysophosphatidic acid receptor 5)
- MTOR (mechanistic target of rapamycin)
- RELN (reelin)
- RET (ret proto-oncogene)
- SLC45A4 (solute carrier family 45 member 4)

Identifier: GO:0033555
Parent terms: is a response to stress; is a multicellular organismal process
Child terms with annotated genes: fear response (1); response to pain (6); general adaptation syndrome (1)
